Clostridium phage c-st: curated Gene Ontology annotations
Source: UniProt-GOA
Evidence codes: EXP inferred from experiment; IDA direct assay

GTPase activity (molecular function, GO:0003924)
- tubZ (Tubulin-like protein TubZ): enables, EXP PMID:28230082; enables, EXP PMID:22538818

ganglioside binding (molecular function, GO:0035594)
- P18640 (Botulinum neurotoxin type C): enables, IDA PMID:16115873

metalloendopeptidase activity (molecular function, GO:0004222)
- P18640: enables, EXP PMID:7737992; enables, EXP PMID:9886085; enables, EXP PMID:8611567

toxin activity (molecular function, GO:0090729)
- P18640: enables, IDA PMID:7901002

zinc ion binding (molecular function, GO:0008270)
- P18640: enables, IDA PMID:17718519

membrane protein proteolysis (biological process, GO:0033619)
- P18640: involved in, IDA PMID:8611567

negative regulation of calcium ion-dependent exocytosis (biological process, GO:0045955)
- P18640: involved in, IDA PMID:8611567

symbiont-mediated migration across host transepithelium (biological process, GO:0035756)
- HA-70 (Hemagglutinin components HA-70 type C): involved in, EXP PMID:19786330

symbiont-mediated suppression of host neurotransmitter secretion (biological process, GO:0044762)
- P18640: involved in, IDA PMID:7901002

extracellular region (cellular component, GO:0005576)
- P46081 (Non-toxic nonhemagglutinin type C): located in, EXP PMID:7802661
- Q00901 (Mono-ADP-ribosyltransferase C3): located in, EXP PMID:1917836; located in, EXP PMID:1918048
- HA-70: located in, EXP PMID:7802661
- HA-17 (Hemagglutinin component HA-17 type C): located in, EXP PMID:7802661
- P18640: located in, EXP PMID:7802661; located in, EXP PMID:16252491
- HA-33 (Main hemagglutinin component type C): located in, EXP PMID:2205574; located in, EXP PMID:7802661
